# Chst15

Organism: Mus musculus
Source: miEAA, miRTarBase mature

microRNAs (9):
mmu-miR-467f mmu-miR-3081-3p mmu-miR-3104-3p mmu-miR-466f-3p mmu-miR-466l-3p mmu-miR-9-5p mmu-miR-669c-3p mmu-miR-340-5p mmu-miR-466q
